Gene list: unidirectional
Species: Homo sapiens
Database: Harmonizome dataset GeneRIF Biological Term Annotations
Set type: biological term
Association: gene-biological term associations from literature-supported statements describing functions of genes
Measurement: association by literature curation

Genes (17):
- TTR (transthyretin)
- BMP4 (bone morphogenetic protein 4)
- ATM (ATM serine/threonine kinase)
- KCNQ1 (potassium voltage-gated channel subfamily Q member 1)
- GJC1 (gap junction protein gamma 1)
- RAB3GAP1 (RAB3 GTPase activating protein catalytic subunit 1)
- SST (somatostatin)
- NR3C2 (nuclear receptor subfamily 3 group C member 2)
- ERBB3 (erb-b2 receptor tyrosine kinase 3)
- GJA1 (gap junction protein alpha 1)
- C6 (complement C6)
- CCR3 (C-C motif chemokine receptor 3)
- EGFR (epidermal growth factor receptor)
- AKT1 (AKT serine/threonine kinase 1)
- GJA5 (gap junction protein alpha 5)
- FPR1 (formyl peptide receptor 1)
- IGF1R (insulin like growth factor 1 receptor)
